Set: PMC5731705-pone.0189664.s004.xlsx-DN Vs Null-GO 0006271
Species: Homo sapiens
Database: Enrichr library Rummagene signatures
Study: PMC5731705
Set type: gene sets mined from supplementary tables of open-access papers
Resource: https://rummagene.com/

Labelled down (15):
- RFC3 (replication factor C subunit 3)
- POLA2 (DNA polymerase alpha 2, accessory subunit)
- POLA1 (DNA polymerase alpha 1, catalytic subunit)
- PRIM2 (DNA primase subunit 2)
- GINS1 (GINS complex subunit 1)
- POLD1 (DNA polymerase delta 1, catalytic subunit)
- GINS2 (GINS complex subunit 2)
- LIG1 (DNA ligase 1)
- FEN1 (flap structure-specific endonuclease 1)
- PRIM1 (DNA primase subunit 1)
- PARP1 (poly(ADP-ribose) polymerase 1)
- POLD3 (DNA polymerase delta 3, accessory subunit)
- PCNA (proliferating cell nuclear antigen)
- RNASEH2A (ribonuclease H2 subunit A)
- GINS4 (GINS complex subunit 4)
